Compound: PD230103
Species: Homo sapiens
Database: Probes & Drugs

Targets (9):
- CYP2C19 (cytochrome P450 family 2 subfamily C member 19): biochemical pActivity 5.85
- CYP2C9 (cytochrome P450 family 2 subfamily C member 9): biochemical pActivity 6.7
- L3MBTL1 (L3MBTL histone methyl-lysine binding protein 1): biochemical pActivity 4.4
- LMNA (lamin A/C): biochemical pActivity 4.45
- MAPT (microtubule associated protein tau): biochemical pActivity 7.6
- NOD2 (nucleotide binding oligomerization domain containing 2): biochemical pActivity 4.94
- POLB (DNA polymerase beta): biochemical pActivity 4.1
- PTPN11 (protein tyrosine phosphatase non-receptor type 11): biochemical pActivity 5.0
- USP2 (ubiquitin specific peptidase 2): biochemical pActivity 4.95
